Compound: PD230984
Species: Homo sapiens
Database: Probes & Drugs

Targets (21):
- ALDH1A1 (aldehyde dehydrogenase 1 family member A1): biochemical pActivity 4.7
- BLM (BLM RecQ like helicase): biochemical pActivity 4.5
- CASP3 (caspase 3): biochemical pActivity 4.84
- FBXO3 (F-box protein 3): biochemical pActivity 4.7
- FFP: biochemical pActivity 5.7
- FTL (ferritin light chain): biochemical pActivity 4.8
- GAA (alpha glucosidase): biochemical pActivity 4.3
- KDM4E (lysine demethylase 4E): biochemical pActivity 4.65
- KMT2A (lysine methyltransferase 2A): biochemical pActivity 4.75
- L3MBTL1 (L3MBTL histone methyl-lysine binding protein 1): biochemical pActivity 4.6
- MAPT (microtubule associated protein tau): biochemical pActivity 5.15
- MEN1 (menin 1): biochemical pActivity 4.75
- PKM (pyruvate kinase M1/2): biochemical pActivity 4.85
- PLEC (plectin): biochemical pActivity 5.43
- RECQL (RecQ like helicase): biochemical pActivity 4.4
- RORC (RAR related orphan receptor C): biochemical pActivity 4.75
- SENP6 (SUMO specific peptidase 6): biochemical pActivity 4.79
- SENP7 (SUMO specific peptidase 7): biochemical pActivity 4.84
- SENP8 (SUMO peptidase family member, NEDD8 specific): biochemical pActivity 4.62
- TGR: biochemical pActivity 5.4
- THRB (thyroid hormone receptor beta): biochemical pActivity 4.4
